cytoplasmic ubiquitin ligase complex
Homo sapiens, Harmonizome dataset COMPARTMENTS Curated Protein Localization Evidence Scores

A ubiquitin ligase complex found in the cytoplasm. (Gene Ontology, GO_0000153)

Set type: cellular component
Association: protein-cellular component associations by integrating evidence from manual literature curation
Measurement: association by literature curation

Genes (9):
- OS9 (OS9 endoplasmic reticulum lectin)
- USP33 (ubiquitin specific peptidase 33)
- AMFR (autocrine motility factor receptor)
- DERL1 (derlin 1)
- VCP (valosin containing protein)
- ATG3 (autophagy related 3)
- RBX1 (ring-box 1)
- CUL2 (cullin 2)
- NEURL2 (neuralized E3 ubiquitin protein ligase 2)
